Organism: Mus musculus
Source: Alliance of Genome Resources disease annotations
Evidence codes: IEA electronic annotation

Associated genes (1):
- Crbn (cereblon): implicated via orthology, IEA based on CRBN (Hsa)

Disease: autosomal recessive intellectual developmental disorder 2
An autosomal recessive intellectual developmental disorder that has material basis in homozygous mutation in the gene encoding cereblon (CRBN) on chromosome 3p26.
Identifier: DOID:0081178
Synonyms: CRBN-related condition; INTELLECTUAL DISABILITY, AUTOSOMAL RECESSIVE 2; Mental Retardation, Autosomal Recessive 2; mental retardation, autosomal recessive 2A; MRT2; MRT2A
Parent terms: is a autosomal recessive intellectual developmental disorder
